GO term: mRNA splice site recognition
Species: Mus musculus
Database: Gene Ontology annotations
Description: Selection of a splice site by components of the assembling spliceosome.
Identifier: GO:0006376
Parent terms: is a protein-RNA complex assembly; part of spliceosomal complex assembly
Child terms with annotated genes: mRNA 3'-splice site recognition (2); mRNA 5'-splice site recognition (200)
Aspect: biological process
Evidence codes: IBA biological aspect of ancestor; IC inferred by curator; IDA direct assay; IEA electronic annotation; IMP mutant phenotype; ISO sequence orthology; ISS sequence or structural similarity

Genes annotated directly (11):
- Celf1 (CUGBP, Elav-like family member 1): acts upstream of or within, IDA PMID:11158314 | involved in, IBA; IEA; ISO
- Celf2 (CUGBP, Elav-like family member 2): acts upstream of or within, IDA PMID:11158314 | involved in, IBA; IEA; ISO
- Celf4 (CUGBP, Elav-like family member 4): acts upstream of or within, IDA PMID:11158314 | involved in, IBA
- Khdc4 (KH domain containing 4, pre-mRNA splicing factor): involved in, ISS; IBA; IEA; ISO
- Luc7l (Luc7-like): involved in, IEA; IBA
- Luc7l2 (LUC7-like 2 (S. cerevisiae)): involved in, IEA; IBA
- Luc7l3 (LUC7-like 3 (S. cerevisiae)): involved in, IEA; IBA
- Mbnl1 (muscleblind like splicing regulator 1): acts upstream of or within, IMP PMID:14671308; IMP (occurs in skeletal musculature) PMID:16717059
- Ptbp2 (polypyrimidine tract binding protein 2): acts upstream of or within, IDA PMID:10829067; IMP (occurs in cerebral cortex) PMID:22802532
- Rbmx (RNA binding motif protein, X chromosome): involved in, ISO
- Srsf10 (serine and arginine-rich splicing factor 10): involved in, IC PMID:9774382; ISS; IEA; ISO

Genes annotated directly: involved in, IBA (4):
- Celf6 (CUGBP, Elav-like family member 6)
- Celf5 (CUGBP, Elav-like family member 5)
- Puf60 (poly-U binding splicing factor 60)
- Celf3 (CUGBP, Elav-like family member 3)

Genes annotated directly: involved in, ISS; IEA; ISO (4):
Nol3, Setx, Srsf6, Ythdc1

Further genes annotated to more specific terms (202):
Gm25140, Gm26150, Gm25730, Isy1, Gm22534, Gm23021, Gm24626, Gm23435, Gm22031, Gm22810, Gm24833, Gm25831, Gm22350, Gm22868, Gm24046, Gm22155, Gm23485, Gm23494, Gm23405, Psip1, Gm22054, Gm25650, Gm22220, Gm25581, Gm23330,
Gm23294, Gm22248, Gm22866, Gm22283, Gm23686, Gm23518, Gm22945, Gm23464, Gm25796, Gm23796, Rnu11, Gm24446, Gm24788, Gm24251, Gm23249, Gm24977, Gm23303, Gm25721, Gm25280, Gm24200, Gm25097, Gm24940, Gm25005, Gm23039, Gm22658,
Gm24305, Gm23895, Gm24621, Gm23239, Gm24929, Gm25627, Gm26007, Srsf12, Gm24924, Gm23680, Gm24671, Gm25728, Gm24136, Gm24004, Gm24038, Gm23031, Gm23838, Gm23040, Srsf1, Gm22472, Gm23845, Gm25785, Gm26057, Gm23100, Gm25411,
Gm23322, Gm25481, Gm22847, Gm22741, Slu7, Gm23458, Gm22738, Gm25926, Gm22507, Gm23879, Gm25938, Gm25514, Gm22739, Sfswap, Gm23692, Gm25818, Gm23467, Gm22513, Gm26046, Gm22177, Gm23109, Gm23441, Gm23240, Gm22042, Gm22826,
Gm25587, Gm23238, Gm23972, Gm26442, Gm25260, Gm25513, Gm26249, Gm23980, Gm24030, Gm25704, Gm25699, Gm26473, Gm25004, Gm25189, Gm26110, Gm26264, Gm25308, Gm24274, Gm23928, Gm25630, Gm25515, Gm25130, Gm24152, Gm22979, Gm25338,
Gm24922, Gm25589, Gm22126, Gm26126, Gm22809, Gm22361, Gm22456, Gm23230, Gm24725, Gm24192, Gm22105, Gm23664, Gm26044, Gm23510, Gm23509, Gm25682, Gm26505, Gm23099, Gm23054, Gm26146, Gm24524, Gm25542, Gm26263, Gm23850, Gm24831,
Gm26312, Gm24547, Gm24036, Gm23497, Gm24032, Gm24405, Gm22043, Gm24041, Gm24691, Gm22082, Gm25201, Gm22656, Gm24624, Gm25541, Gm23376, Gm23336, Gm23735, Gm24145, Gm23447, Gm23540, Gm24409, Gm22145, Gm26357, Gm23737, Gm24291,
Gm25489, Gm23741, Gm24056, Gm25115, Gm26361, Gm22978, Gm23226, Gm26121, Gm25124, Gm23101, Snrpc, Gm25134, Gm24526, Gm23511, Gm25184, Gm22713, Gm25421, Gm23050, Gm25309, Prpf39, Gm24890, Gm26244, Gm23738, Gm23000, Gm24622,
Gm23727, Gm23470
